MYB27 binding targets
Arabidopsis thaliana, Plant Cistrome DAP-seq (O'Malley et al. 2016)

Family: MYB
Product: myb domain protein 27
GEO sample: GSM1925435
Assay: DAP-seq on native, methylated leaf genomic DNA
Peaks: 3215
Target rule: peak summit from 1,000 bp upstream to 200 bp downstream of the gene start

Genes with a peak near their start (1166):
FLS2, AT1G21560, AT3G52490, OCT6, AT1G19485, ILL6, AT2G40990, AT5G52330, VAMP714, AT4G08170, MYB49, AT3G50230, AT2G36300, AT4G24130, FRS8, HK1, AT3G27200, AT3G28220, AAE2, PTAC18, AT1G14430, ACA.l, MIR835, AT4G32100, AHP3,
AT1G80510, AT1G69000, ZIP11, MYB43, AT3G24840, AT3G25160, AT5G12360, CBL1, AT3G48570, DOT1, AT2G21120, ALDH3H1, AT5G24610, AT5G32460, HCD1, AT3G21475, AT1G62310, ATPXG2, UXS4, AT3G23245, HEMD, AT1G64610, AT3G51320, AT3G61723, AT5G58620,
AT4G27870, PDE345, FHY3, PEL1, AT3G48450, AT3G45800, AT2G32430, PES1, AT1G01350, AT3G09430, SDG40, MAPKKK18, AT1G10750, AT3G46875, NSP4, LYK3, AT4G26630, WIP2, AT5G61300, AT1G35333, AT5G55950, FCA, AT5G56365, AT5G41130, bHLH115,
AT5G52552, AT1G75290, FLR1, MYB0, AT5G06030, AT5G07475, FBA6, AT3G02930, AT2G21185, CDKD1;1, AT4G20820, SCRL6, CYCP2;1, ECA2, AT2G30730, UTR6, ATRPAC42, AT3G53870, AT2G27270, AT5G42430, AT5G10660, AT5G53710, AT1G52820, RGTA1, AT5G48530,
AT1G19970, AT1G45231, LAS1, AT1G21770, RHA1B, ATX1, AT2G18560, AT4G17680, AT1G32090, TUA3, AT5G59790, AT1G06650, LAP1, MIR164b, AT3G22230, AT3G27640, AT3G54910, AT1G58037, CCR1, AT4G36640, AT5G35470, AT1G64870, AT5G10160, AT4G16550, AT2G29340,
AT1G51055, GAD4, AT4G35589, BIM2, WRKY56, APC4, MYB3, CLE42, AT1G14040, AT5G17390, AT4G13220, AT3G60700, ERF1, AT1G31550, DEAR3, USP, MYB120, AT5G50040, GPAT7, AT5G57830, AT3G27835, CYSD1, AT1G13130, FBA4, AT5G41490,
AT2G33705, AT3G01400, AT3G55180, OTP82, AT3G13660, AT1G68030, AT4G01670, AT1G10000, AT1G71710, PIP1C, AT5G47435, AT1G51400, AT4G21902, AT1G55615, LTA2, AT1G67700, WRKY24, AT5G41685, AT3G46880, AT5G19485, SERAT1;1, AT2G47660, AT4G26940, AT5G63350, AT3G03776,
AT2G34800, AT2G19210, AT1G04700, AT5G26360, AT5G03820, AT1G30780, AT2G21430, AT1G68238, AT3G02315, AT3G06970, AT5G25970, EXO70A2, ACA11, NAC074, NGA3, MEE3, AT3G49796, AT2G34020, AT4G33080, UMAMIT1, AT2G44130, AT3G04360, AT4G16695, AT3G60710, ARF19,
SRO1, AT1G49800, KCS1, AT1G67025, AT5G64650, AT3G13510, AT2G22340, OBF5, AT3G14395, GSTU4, AT5G37790, AT5G16740, AT2G01818, AT5G58375, AT1G21550, AT5G47980, AT3G06620, ZDS, DCP5-L, AT2G23985, AT3G07190, AT2G24650, RS40, MAP70-4, HDG9,
AT1G79150, BBX13, AT2G30720, AT1G65720, NAC019, CLE6, AT4G01790, AT1G54610, AT5G58540, SAUR19, AT5G28470, ZFP8, MKK10, PAL2, AT2G39710, PAP1, AT3G05425, SQP1, TBP1, NF-YA2, ABCB9, AT1G04780, AT5G62865, AT4G24910, PCL1,
AT2G38823, DRP5A, AT3G16210, AT2G23900, AT4G14200, AT1G76270, AT4G18810, AT5G55720, SMAP1, SCO3, AT1G64370, AT3G45245, DAN1, AT3G55170, AT1G15010, CLPB3, AT3G06440, AT5G27340, AT2G29654, EMB2759, AT1G32928, AT1G15490, ABCG18, PMR6, AT5G43530,
AT5G50740, AT5G44400, AT3G41768, AT5G53690, AT5G01225, ESP, OTP84, AT1G28180, AT1G65920, AT1G12320, AT1G48570, AT5G25170, XTH11, NHL2, AT3G50030, AT5G44220, AT1G42120, AT4G35725, AT2G07687, AT3G49440, AT2G40116, CTF7, WRKY19, AT4G29970, POLH,
AT1G06100, AGL39, AT3G51057, DFL2, PAL4, AT3G01820, REV1, GDU7, ATMAP65-6, DYL1, AT1G63580, AT5G65880, ACT12, AT4G03420, AT3G50290, JMT, CYP96A2, AT5G46710, CRK37, AT5G61865, SHM7, SWEET14, MYB117, AT1G73066, RPS5B,
UMAMIT41, AT3G11760, AGO7, SWEET4, AT3G52990, AT1G49260, AT4G16141, STY8, AT5G23750, AT4G40011, AT3G50810, AT3G21330, QWRF8, AT3G02880, AT1G64330, LCR7, NS2, AT3G42800, AT3G48840, IAA12, AT3G26340, AT4G21620, AT1G79640, GCP1, AT1G17830,
AT4G18815, PTAC7, AUF1, AT5G23690, GDU1, AT1G78560, AT1G66020, HOS3-1, OTS2, RHM1, AT3G18150, AT4G24070, AT4G33420, AT5G18140, AT5G54148, TPS02, AT2G02970, AT1G31490, CLE19, ATA1, AT5G47710, SK41, LINC2, AT3G11325, GALS2,
AT3G15960, TOM40, AT1G07460, DRD1, AT2G14045, AT4G04980, CML23, AT4G08345, AT5G39220, TRY, IQD28, GRP4, P4H5, AT1G06645, VPS45, AT1G05450, AT3G25660, AT4G29450, AT2G46850, AT1G58242, AT1G13910, AT3G06170, AT5G03930, AT3G47347, XTH2,
AT3G02320, AT2G38152, AT1G62150, AT2G39490, AT4G09784, CYP94B3, nPAP, AT1G48280, FUR1, AT4G11000, AT4G36105, AT4G33110, ISPF, CcdA, AT4G22485, AT1G34040, BGLU17, AT1G11925, TKI1, AT1G02110, AT2G37480, AT3G51390, cpHsc70-2, PDLP3, AT1G03830,
AT3G16960, AT2G38950, AT2G12475, CYP86A4, CXE18, NRPD2A, AT4G18670, AT2G22942, AT3G13880, AT3G48510, AT2G31141, AT1G69570, AT3G19940, AT2G46915, LCR56, AT3G10300, 5PTASE11, AT2G14290, AT5G46440, AT3G19370, AT1G52180, AT5G57820, AT4G08176, AT1G34360, MSD1,
AT2G35580, PBL1, MAPR3, NIT1, AT1G23640, DDB1B, AT1G75530, TBL7, AT4G02940, AGP2, AT5G58160, PELPK1, MTM1, AT3G25280, MYB69, AT3G28216, CYP71B22, MYB7, XTH32, AT4G21926, AT3G56360, XBAT33, AT2G30350, AT1G69470, LSD1,
AT5G25550, AT1G48160, LPAT2, AT1G52140, AT1G04790, AT5G01720, AT1G72590, AT1G31130, CPK14, AT5G60580, OTP85, AT3G24180, AT3G12760, CB5-B, AT1G12064, APY1, AT3G05050, ORP1B, AT4G36850, AT1G61060, AT5G54000, AT4G37710, AT3G11100, AT1G22290, WRI4,
AT5G12410, AT5G63740, PR1, UBP18, GAD, AT1G73890, AT1G05270, PGM, AT5G06940, AT3G09450, EXPB6, AT3G28620, CYP96A11, AT5G14720, AT1G75970, AT5G52380, RKD5, AT3G51325, IBH1, AT4G22000, AT1G78882, NSH3, KAT5, AT4G33865, AT1G72240,
AT1G77830, AT4G08790, AT5G45360, AT2G33710, AT3G15070, AT3G59200, SEC61 BETA, UNE9, AT3G16670, UBQ3, MIR413, AT1G24530, AT3G62260, AT2G17830, LCR2, AT3G17500, PEN2, AT2G46550, AT1G10440, AT1G23350, AT5G16720, AT4G11175, AT1G21470, IAA15, AT4G02170,
AT1G51310, OBP1, APG1, TIM, MGP3, AT1G21080, PUT1, AT5G04860, GRP-3, ADPG1, CYP705A12, SNL6, AT5G22670, RALFL26, AT5G34828, AT3G05060, AT2G28940, AT2G20150, AT5G54560, AT5G24070, FRA1, AT1G49730, AT1G56400, AT3G62040, TRM10,
SK4, AGL91, AT1G49470, AT5G23240, AT4G00695, AT3G50123, AT3G57890, AT1G06560, SCRL18, emb2191, AT4G26480, LBD15, ATSPO11-1, NUDT24, AT3G22022, AT2G29600, AT1G76065, AT3G30370, AT1G01570, PRORP3, AT4G18860, FAR1, AT1G80520, AT1G51745, Tic20-IV,
TPX2, AT2G18630, AT5G65300, AT3G18773, PP2A-2, AT5G18840, SBE2.1, AT3G24190, AT3G46300, AT1G17030, AT1G07450, PLP5, G6PD5, NRPB1, CCH, AT1G68110, LON4, TGA3, SIP4, AT2G27950, AT1G69252, AT1G53330, AT5G51390, AT2G40070, FD3,
AT3G22436, AT1G06550, AT4G10510, AT3G15180, AT5G47700, AT1G73350, CPK4, AT3G23160, AT1G76550, AT1G22410, NUB, AT1G42440, GUS1, AT3G46110, NIP1, AT1G22470, AT1G22630, AT1G23650, AT1G66110, AT3G58260, AT1G47940, TPPJ, DEG2, AT4G11355, CER3,
AT5G63700, AT5G24430, SLAH1, AAE16, AT2G24580, SZF1, AT3G61720, REME1, AT3G18870, AT2G25185, AT3G01690, PYD4, CP31B, AT1G12460, ABCG33, AT3G02555, AT4G14345, AT4G16200, AT5G06890, AT5G52130, AT4G38520, VIM1, AT5G03620, AT1G48610, RPL12-B,
AT1G75560, AT1G78880, AT4G23120, AT5G60840, AT5G54531, AT5G09755, AT3G62336, AT5G43185, GBF6, OFP15, JAZ10, AT2G25670, RMA2, AT2G32150, AT1G72510, MYB63, AT2G01023, AT3G62270, AT1G18265, AT5G40340, AT1G06790, ABF1, CYP81D5, AT2G24140, TAFII21,
VND7, AT5G24350, BNS, AT3G28040, AT4G08555, AT3G15630, AT3G58580, INT2, AT4G01090, AGL61, AT4G01355, AT3G41762, HISN6B, AT3G62180, AT4G35980, AT5G42232, AT3G07425, AT3G18020, CLE26, CYP715A1, VPS11, AT3G47342, AT4G30750, AT1G02870, RTV1,
AT1G12440, AT5G27330, BAG6, AT3G09990, AT3G03773, AT4G36032, AT4G14450, CNGC6, LTI78, MIR830, AT1G07080, AT4G02420, AT1G79710, AT1G71110, AT4G31320, AT5G09500, AT3G13226, AT2G22345, RR20, GDH3, CaS, AT1G29110, LSU3, AT4G03410, CRLK1,
AT5G44730, AT2G39500, AT1G57906, GolS10, PUB13, AT4G12500, AT3G54250, TLP18.3, AT1G52470, AT2G19360, AT3G62050, AT5G17380, AT5G50801, ERF12, AT5G51680, SUT4, AT5G52550, AT4G22320, AT1G79130, AT2G43870, ATSAC1, AT3G27630, CSDP1, ARPC3, SETH6,
MES16, WOX14, MIR171c, AT1G75600, AT5G54520, AT3G57880, AT3G02790, AT3G25270, HB52, AT3G44970, AT3G23300, AT1G10417, PHV, NF-YA3, FIP2, SWEET13, AT5G23680, BARD1, AT4G28030, ALA2, AT2G44430, AT4G30400, ABA4, AT5G02550, AT5G37690,
AT1G78890, GDU2, AT2G22370, MIR159a, AT1G49740, SNRK2.7, AT1G07705, AT2G41640, AT5G58150, AT4G26490, DIR6, HTR11, AT5G52760, AT5G23970, AT2G07360, AT5G03830, AT3G02560, AT4G32090, AT1G10280, AT2G01010, LACS9, AT5G47430, BBD1, AT5G40470, GLOX1,
LYK2, AT4G35810, AT5G19880, AT5G45290, AT3G15770, AT4G34588, SDG2, UGT71C3, RHD3, AT1G61190, GGP3, AT1G05980, AT3G22080, AT1G11850, AT1G68710, AT1G44970, EIF4G, AT5G02240, AT5G03250, AT3G45620, AT3G46630, UBC31, AT5G27930, GRP19, AT5G35120,
AT5G42223, PMEPCRF, AT4G39970, AT2G05915, ARF1, AT2G22880, AT1G75550, AT5G12050, HMT3, AT5G03030, BIR6, AT1G50620, UMAMIT33, UVR3, AT5G11225, PAP14, AT5G16170, AT3G56350, AT4G00755, CIPK4, AT5G66050, arpc2b, ABCB26, CHR38, PMSR3,
AT1G27490, AT4G35655, AT4G10890, ABF3, AT5G20820, AT2G14860, eIFiso4G1, AT5G26620, AT5G61260, AT3G58950, AT1G56060, SDE5, AT2G21420, MIR169g, AT4G00420, AT2G37070, MYB89, AT3G13228, AT4G03405, AT1G76070, sks5, NDA2, AT1G50140, AT3G50120, AT3G47070,
DAD2, AT1G72580, RPA32B, AT5G36100, KUP10, AT3G18560, AT1G11330, AT1G12000, ATU2AF35A, ADL6, AT2G41475, KAB1, CYP716A1, ACBP6, AT5G43745, QQT1, AT5G13610, AT2G42310, AT3G62430, AAP8, AT5G16730, AGL49, AT3G61389, AT1G64235, DUF4,
AT5G40570, FOLB2, AT1G12451, LRB1, CYP71B14, AT2G37200, AT5G37150, AT2G37478, AT2G26100, CIPK3, IVD, AT5G63710, SOS3, AT5G35170, DCL3, MCM5, AT4G22050, TET2, UBC16, CPK18, PIRL6, ACLA-2, DIR1, RTFL5, AT3G53860,
ATG8E, CYP71A23, AT2G22805, LBD20, AT3G10290, AT5G59105, AT4G27570, GC1, AT4G34800, MSP2, PMAT2, AT4G33170, AT1G51250, AT5G65550, MT1C, AT1G74450, AT5G06730, AT1G21530, AT3G50764, AT3G47050, AT4G01330, AT1G03640, AT1G80530, AT4G16765, AT2G36280,
ATI2, AT5G46150, AT1G17350, AT5G10980, MYB76, AT5G66550, AT2G10537, SRO2, CYP86A2, AT5G20890, TOPP2, AT3G22180, AT2G19300, PDLP4, FER3, AT1G23560, AT3G05990, AT1G03545, AT3G46240, AT3G26040, AT1G73530, AT4G34790, AT3G61410, AT1G21090, AT1G75580,
AT2G29660, AT3G17130, AT2G23820, AT3G49560, AT1G52415, AT3G15395, AT2G44120, AT5G23535, AT3G55672, CAK4, CASP5, AT2G20921, AT5G05050, AT2G28105, PTR5, AtRZ-1b, MYC2, RECQSIM, ATL8, AT3G14960, AT3G23310, ASP4, GER1, BMY2, AT5G23840,
cPT5, iqd15, AT3G62960, AT2G18600, AT5G19060, AT5G20290, AT1G74820, AT3G17570, AT3G05640, AT1G65810, AT1G12730, AT4G37290, MIR869, SURF1, AOP3, MYB42, ALMT1, RXF12, AT1G62160, AT3G15760, YUC9, AT1G77840, LCR46, AT4G12690, LBD1,
AT3G10350, AT3G51400, CYP81D11, AT2G42835, AT2G35585, CIPK18, PERK12, RBL1, AT2G29290, Cand8, RTFL15, MLO11, CEP1, TIM44-2, RHS6, ABCB21, MIR866, AT1G77670, AT5G52810, ATG12A, IQD20, AT5G58530, YSL7, ADK1, AGP13,
AT1G67250, AT3G22250, AT3G53560, GATL10, AT1G47330, HAI2, AT5G35732, AT5G52770, AT2G27940, PTR1, AT2G44820, AT2G29020, AT3G22057, AT5G16160, AT1G14560, CIPK23, SAPX, UVR8, B120, AT3G15080, AT1G54775, AT4G09780, AT4G24975, GATL2, OCT1,
AT3G31430, AT5G38810, AT2G28540, AT3G25099, AT5G11460, LRL1, RHS19, TRN2, CHIL, AT5G53720, AT1G28120, NSL1, AT1G36970, AT1G76960, EMB2745, OPR2, AT3G45260, AT1G14688, AT4G14368, AT1G62240, AT4G13860, AT5G47510, AT2G43871, AT3G29180, AT3G25855,
AT5G35320, AT1G12310, AT3G14600, PROPEP3, Tic20-V, PSL4, sks11, AT3G01830, AT1G59453, AT1G52590, NGA2, AT3G16880, RAN2, AT3G03140, AT1G11660, CHL-CPN10, AT1G15002, AT4G15680, AT5G17795, RAP2.4, HRS1, HSL2, PP2C5, AT2G36770, AT4G20320,
AT1G72010, AT5G62350, AT4G24060, AT3G12340, AT4G21630, AT2G40240, AT1G78922, AT3G28460, AT2G22230, AT1G30080, AT2G32190, AT2G41360, AT3G42060, UPS2, AT3G50850, AT3G48180
